Kinase: SCYL3 (SCY1 like pseudokinase 3)
Species: Homo sapiens
Database: KEA3, GTEx.coexp library
Content: genes co-expressed with the kinase across GTEx samples

Co-expressed genes (300):
ABHD13, ABRAXAS2, ABT1, ADPRM, AFG2B, AKAP8, ALG12, ALG6, ALKBH1, ALOX12-AS1, ALPK1, ANKHD1, AP3M1, AP5B1, APBA3, APEX2, ARAF, ASB16-AS1, ASB7, ASTE1, ATAD2B, ATF6, ATP11B, ATP7A, BACH1,
BAZ1A, BCDIN3D, BCL2L12, BIN3, BLOC1S3, BLOC1S5, BRMS1, BRWD3, BUD13, C14orf93, C15orf40, C2orf68, C6orf47, CARD8-AS1, CASP2, CASP4, CCDC125, CCDC174, CCDC71, CCDC97, CCNDBP1, CDK12, CDKAL1, CHMP6, CHTF8,
CIDEB, CLP1, CMTM6, COP1, CRNKL1, CSTF1, CTBS, CTCF, CWC22, CXorf38, CYREN, DCLRE1C, DDX23, DDX46, DDX59, DGUOK-AS1, DHX8, DNAJC17, DPP9-AS1, DUSP11, EAPP, ELF1, EPC1, EXO5, FADD,
FASTKD3, FBXO38, FBXO46, FBXO48, FKBPL, FRAT2, FSAF1, GCC1, GDAP2, GEMIN7, GMEB1, GNL3L, GPATCH1, GPATCH3, GTF2B, GTF3C2, H3-3A, HAUS4, HBP1, HDAC3, HPS6, HSPBAP1, HTATIP2, IL10RB, INTS4,
INTS5, INTS8, IRAK4, IRF2, ISY1, KBTBD4, KDM3B, KDM4A, KDM5A, KDM6A, KHNYN, KIN, LHX4, LINC00910, LINS1, LPCAT3, LRP10, LRRC57, MAP3K2, MAPK14, MARCHF7, MCM9, MED11, MED17, MED18,
MED6, METTL25, MGME1, MIA2, MLX, MMADHC, MOB1A, MPPE1, MRE11, MSL2, MSL3, MSRB1, MXD3, MYCBP, MYD88, MYNN, N4BP1, NAIF1, NFKB1, NFYC, NIPBL, NKAP, NME6, NMI, NOA1,
NOP14, NPAT, NRBF2, NRDE2, NSUN3, NT5C3A, NUDT16L2P, NUP153, PARP16, PATL1, PGBD2, PGGT1B, PHAF1, PIAS1, PIGB, PIGBOS1, PLEKHF2, POLG, PPP1R3D, PPP3CB-AS1, PRICKLE3, PRPF18, PSD4, PUS10, PYCARD,
QTRT2, RAB3D, RAB8A, RAF1, RAMAC, RBBP5, RFC2, RIC1, RIPK1, RIPK3, RNASEL, RNF111, RNF135, RNF169, RNF31, RSBN1, RUFY1, SERPINE3, SETDB1, SLC10A7, SLC30A6, SLC60A2, SLC67A2, SLC9A8, SMCR8,
SMG1P5, SP1, SPG11, SPPL2A, SPSB3, SPTY2D1, SRBD1, SRPK1, STAG1, SWSAP1, SYK, TAF8, TBC1D22A, TENT2, TEPSIN, TET2, TFIP11, TGS1, TIRAP, TLR6, TMCO6, TMEM102, TMEM179B, TMEM187, TMEM60,
TMEM69, TMPPE, TNPO3, TOP3A, TP53, TRADD, TRIM21, TRIM25, TRIP4, TRMO, TRMT2B, TTI1, TTI2, TUT7, TYW2, TYW5, UBE4A, UBL7-DT, UBR2, USP10, USP15, VMA12, VMAC, VPS25, VTI1A,
WAPL, WDR55, XRN1, XRN2, YIPF1, ZBTB24, ZBTB3, ZBTB7B, ZC3H10, ZDHHC12, ZKSCAN3, ZNF155, ZNF18, ZNF180, ZNF217, ZNF230, ZNF264, ZNF282, ZNF3, ZNF317, ZNF324B, ZNF33A, ZNF398, ZNF408, ZNF468,
ZNF490, ZNF526, ZNF552, ZNF557, ZNF564, ZNF581, ZNF586, ZNF587B, ZNF619, ZNF687, ZNF7, ZNF701, ZNF763, ZNF765, ZNF79, ZNF799, ZNF800, ZNF808, ZNF81, ZNF845, ZNF852, ZSCAN16, ZSCAN25, ZW10, ZXDC
